# congenital myopathy 17

Organism: Xenopus laevis
Source: Alliance of Genome Resources disease annotations
Evidence codes: IEA electronic annotation

A congenital myopathy that is characterized by hypotonia and respiratory insufficiency present at birth with associated with high diaphragmatic dome on imaging and that has material basis in homozygous mutation in the MYOD1 gene on chromosome 11p15.

Associated genes (2):
- myod1.L (myogenic differentiation 1 L homeolog): implicated via orthology, IEA based on MYOD1 (Hsa)
- myod1.S (myogenic differentiation 1 S homeolog): implicated via orthology, IEA based on MYOD1 (Hsa)

Identifier: DOID:0081349
Synonyms: CMYO17; CMYP17; congenital myopathy with diaphragmatic defects, respiratory insufficiency, and dysmorphic facies; MYOD1-RELATED CONDITION; MYODRIF; MYOPATHY, CONGENITAL, DUE TO MYOD1 DEFICIENCY
Parent terms: is a autosomal recessive disease; is a congenital myopathy; is a respiratory failure; is a Facies
